Organism: Homo sapiens
Source: Alliance of Genome Resources disease annotations
Evidence codes: IAGP association of genotype and phenotype

Associated genes (1):
- COLGALT1 (collagen beta(1-O)galactosyltransferase 1): implicated, IAGP

Disease: brain small vessel disease 3
A brain small vessel disease characterized by impaired basement membrane morphology resulting in increased fragility of cerebral blood vessels and an increased risk of intracranial bleeds of variable severity that has material basis in homozygous or compound heterozygous mutation in the COLGALT1 gene on chromosome 19p13.11.
Identifier: DOID:0112315
Synonyms: BSVD3; COLGALT1-RELATED CONDITION
Parent terms: is a autosomal recessive disease; is a brain small vessel disease
